# Horsepox virus HSPV195 (immunoglobulin like protein)

Organism: Homo sapiens
Source: Enrichr library Virus-Host PPI P-HIPSTer 2020
Set type: human proteins that interact, or are predicted to interact, with a virus or viral protein
Resource: http://phipster.org/

Genes (97):
- A8MT79
- ALPK2 (alpha kinase 2)
- ALPK3 (alpha kinase 3)
- APP (amyloid beta precursor protein)
- ARHGEF4 (Rho guanine nucleotide exchange factor 4)
- ARRB2 (arrestin beta 2)
- ATM (ATM serine/threonine kinase)
- B2M (beta-2-microglobulin)
- CADM2 (cell adhesion molecule 2)
- CD300C (CD300c molecule)
- CD8A (CD8 subunit alpha)
- CEACAM16 (CEA cell adhesion molecule 16, tectorial membrane component)
- CEACAM21 (CEA cell adhesion molecule 21)
- CRTAM (cytotoxic and regulatory T cell molecule)
- CSNK2A1 (casein kinase 2 alpha 1)
- EGFR (epidermal growth factor receptor)
- EP300 (EP300 lysine acetyltransferase)
- ESAM (endothelial cell adhesion molecule)
- ESR1 (estrogen receptor 1)
- EZR (ezrin)
- FCRLA (Fc receptor like A)
- FER (FER tyrosine kinase)
- FGFR4 (fibroblast growth factor receptor 4)
- FLNA (filamin A)
- FN1 (fibronectin 1)
- GRB2 (growth factor receptor bound protein 2)
- HLA-A (major histocompatibility complex, class I, A)
- HLA-B (major histocompatibility complex, class I, B)
- HLA-C (major histocompatibility complex, class I, C)
- HLA-DMA (major histocompatibility complex, class II, DM alpha)
- HLA-DQB2 (major histocompatibility complex, class II, DQ beta 2)
- HLA-DRB1 (major histocompatibility complex, class II, DR beta 1)
- HLA-DRB3 (major histocompatibility complex, class II, DR beta 3)
- HLA-DRB4 (major histocompatibility complex, class II, DR beta 4)
- HLA-H (major histocompatibility complex, class I, H (pseudogene))
- IFNA10 (interferon alpha 10)
- IFNA14 (interferon alpha 14)
- IFNA17 (interferon alpha 17)
- IFNA21 (interferon alpha 21)
- IFNA4 (interferon alpha 4)
- IFNA5 (interferon alpha 5)
- IFNA6 (interferon alpha 6)
- IFNE (interferon epsilon)
- IFNW1 (interferon omega 1)
- IGSF5 (immunoglobulin superfamily member 5)
- ITGA4 (integrin subunit alpha 4)
- ITGB1 (integrin subunit beta 1)
- KALRN (kalirin RhoGEF kinase)
- KAZALD1 (Kazal type serine peptidase inhibitor domain 1)
- KIR3DS1 (killer cell immunoglobulin like receptor, three Ig domains and short cytoplasmic tail 1)
- LILRB1 (leukocyte immunoglobulin like receptor B1)
- LILRB2 (leukocyte immunoglobulin like receptor B2)
- LILRB5 (leukocyte immunoglobulin like receptor B5)
- LRRC24 (leucine rich repeat containing 24)
- LSAMP (limbic system associated membrane protein)
- MERTK (MER proto-oncogene, tyrosine kinase)
- MUSK (muscle associated receptor tyrosine kinase)
- MYBPHL (myosin binding protein H like)
- NRG2 (neuregulin 2)
- PALLD (palladin, cytoskeletal associated protein)
- PDCD5 (programmed cell death 5)
- PDGFRL (platelet derived growth factor receptor like)
- PFAS (phosphoribosylformylglycinamidine synthase)
- PPFIA4 (PPFI scaffold protein A4)
- PPP3CA (protein phosphatase 3 catalytic subunit alpha)
- PPP3CB (protein phosphatase 3 catalytic subunit beta)
- PSG5 (pregnancy specific beta-1-glycoprotein 5)
- RAPH1 (Ras association (RalGDS/AF-6) and pleckstrin homology domains 1)
- ROR2 (ROR family WNT receptor 2)
- SFN (stratifin)
- SIGLEC6 (sialic acid binding Ig like lectin 6)
- SMAD3 (SMAD family member 3)
- SRC (SRC proto-oncogene, non-receptor tyrosine kinase)
- SRPK2 (SRSF protein kinase 2)
- STAT1 (signal transducer and activator of transcription 1)
- STAT3 (signal transducer and activator of transcription 3)
- TMIGD1 (transmembrane and immunoglobulin domain containing 1)
- TRB (T cell receptor beta locus)
- TRBC2 (T cell receptor beta constant 2)
- TRDC (T cell receptor delta constant)
- TRGC1 (T cell receptor gamma constant 1)
- TRGC2 (T cell receptor gamma constant 2)
- TRIB3 (tribbles pseudokinase 3)
- TTN (titin)
- UBC (ubiquitin C)
- UBD (ubiquitin like modifier D)
- VARS1 (valyl-tRNA synthetase 1)
- VCAM1 (vascular cell adhesion molecule 1)
- VCPIP1 (valosin containing protein interacting protein 1)
- VSIG10 (V-set and immunoglobulin domain containing 10)
- VSTM2B (V-set and transmembrane domain containing 2B)
- YWHAB (tyrosine 3-monooxygenase/tryptophan 5-monooxygenase activation protein beta)
- YWHAE (tyrosine 3-monooxygenase/tryptophan 5-monooxygenase activation protein epsilon)
- YWHAG (tyrosine 3-monooxygenase/tryptophan 5-monooxygenase activation protein gamma)
- YWHAH (tyrosine 3-monooxygenase/tryptophan 5-monooxygenase activation protein eta)
- YWHAQ (tyrosine 3-monooxygenase/tryptophan 5-monooxygenase activation protein theta)
- YWHAZ (tyrosine 3-monooxygenase/tryptophan 5-monooxygenase activation protein zeta)
